sialate 9-O-acetylesterase activity
Mus musculus, Gene Ontology annotations

Catalysis of the reaction: H2O + N-acetyl-9-O-acetylneuraminate = acetate + H+ + N-acetylneuraminate.

Identifier: GO:0106330
Parent terms: is a sialate O-acetylesterase activity
Aspect: molecular function
Evidence codes: IEA electronic annotation

Genes annotated directly (1):
- Siae (sialic acid acetylesterase): enables, IEA
